calcium-dependent protein kinase inhibitor activity
Rattus norvegicus, Gene Ontology annotations

Binds to and stops, prevents or reduces the activity of a calcium-dependent protein kinase.

Identifier: GO:0008427
Parent terms: is a calcium-dependent protein kinase regulator activity; is a protein serine/threonine kinase inhibitor activity
Aspect: molecular function
Evidence codes: IBA biological aspect of ancestor; IDA direct assay; IEA electronic annotation; IMP mutant phenotype; ISO sequence orthology; TAS traceable author statement

Genes annotated directly (4):
- Ncs1 (neuronal calcium sensor 1): enables, TAS PMID:7488079
- Camk2n2 (calcium/calmodulin-dependent protein kinase II inhibitor 2): enables, IMP PMID:9724800; IBA; IEA; ISO
- Camk2n1 (calcium/calmodulin-dependent protein kinase II inhibitor 1): enables, IDA PMID:11182241; IBA
- Cib1 (calcium and integrin binding 1): enables, ISO
